# Testicular Germ Cell Tumor

Organism: Homo sapiens
Source: Harmonizome dataset CTD Gene-Disease Associations
Set type: disease
Association: gene-disease associations by manual literature curation
Measurement: association by literature curation

Genes (10):
- HPGDS (hematopoietic prostaglandin D synthase)
- KIT (KIT proto-oncogene, receptor tyrosine kinase)
- MAD1L1 (mitotic arrest deficient 1 like 1)
- PRDM14 (PR/SET domain 14)
- PITX1 (paired like homeodomain 1)
- MMP2 (matrix metallopeptidase 2)
- DAZL (deleted in azoospermia like)
- STK11 (serine/threonine kinase 11)
- MGCT
- RFWD3 (ring finger and WD repeat domain 3)

Link: http://ctdbase.org/detail.go?type=disease&acc=MESH:C563236
